Gene list: Abnormal Retina Inner Plexiform Layer Morphology MP:0003734
Species: Mus musculus
Database: Enrichr library MGI Mammalian Phenotype Level 4 2024
Set type: genes associated with a phenotype
Resource: http://www.informatics.jax.org/

Genes (15):
Agtpbp1, Cacna1f, Cacna2d4, Clcc1, Cyp4v3, Dscam, Gphn, Irx6, Nr2e1, Plxna2, Prdm13, Rorb, Rpl24, Sema6a, Sptssb
